GO term: polar microtubule
Species: Candida dubliniensis CD36
Database: Gene Ontology annotations
Description: Any of the spindle microtubules that come from each pole and overlap at the spindle midzone. This interdigitating structure consisting of antiparallel microtubules is responsible for pushing the poles of the spindle apart.
Identifier: GO:0005827
Synonyms: pole-to-pole microtubule
Parent terms: is a spindle microtubule; part of spindle pole
Child terms with annotated genes: mitotic spindle polar microtubule (1)
Aspect: cellular component
Evidence codes: IEA electronic annotation

Genes annotated directly (1):
- KAR3 (Kar3p): located in, IEA
